microRNA set: Ddit4l
Species: Mus musculus
Database: miEAA, miRTarBase mature

microRNAs (8):
mmu-miR-1b-3p, mmu-miR-3102-3p, mmu-miR-329-3p, mmu-miR-362-3p, mmu-miR-466f-3p, mmu-miR-466i-3p, mmu-miR-467f, mmu-miR-669f-3p
